# TJP1

Organism: Homo sapiens
Source: miEAA, miRTarBase mature

microRNAs (34):
hsa-miR-548h-3p, hsa-miR-17-5p, hsa-miR-548bb-3p, hsa-miR-411-3p, hsa-miR-324-3p, hsa-miR-212-5p, hsa-miR-212-3p, hsa-miR-383-3p, hsa-miR-103a-3p, hsa-miR-548z, hsa-miR-548d-3p, hsa-miR-548ac, hsa-miR-548ae-3p, hsa-miR-548ah-3p, hsa-miR-4799-5p, hsa-miR-5700, hsa-miR-155-5p, hsa-miR-802, hsa-miR-615-3p, hsa-miR-548c-3p, hsa-miR-548aj-3p, hsa-miR-107, hsa-miR-194-5p, hsa-miR-34c-5p, hsa-miR-379-3p,
hsa-miR-548x-3p, hsa-let-7b-5p, hsa-miR-4731-3p, hsa-miR-548am-3p, hsa-miR-548j-3p, hsa-miR-548aq-3p, hsa-miR-105-5p, hsa-miR-5582-3p, hsa-miR-4801
